Organism: Homo sapiens
Source: MSigDB 2026.2.Hs, Human Phenotype Ontology

Members (7):
CASK CNTNAP2 FBP1 MECP2 RNU2-2 SYT1 TCF4

Set: HP_INTERMITTENT_HYPERVENTILATION
Intermittent hyperventilation. Episodic hyperventilation. [https://orcid.org/0000-0002-0736-9199]
Exact source: HP:0004879
